pigment cell
Danio rerio, Alliance of Genome Resources curated wild-type expression

Identifier: ZFA:0009090
Synonyms: chromatocyte; chromatophore
Parent terms: is a cell
Child terms with annotated genes: melanocyte (34); pigment cell (sensu Vertebrata) (1); xanthophore (26); iridophore (14)
Aspect: zebrafish anatomy

Genes expressed here (65):
- ackr5 (atypical chemokine receptor 5): (Pharyngula:Prim-25, RNA in situ); (Pharyngula:High-pec, RNA in situ); 2 more
- aldh2.2 (aldehyde dehydrogenase 2 family member, tandem duplicate 2): (Pharyngula:Prim-15, RNA in situ); (Pharyngula:Prim-25, RNA in situ); 2 more
- alx4b (ALX homeobox 4b): (Pharyngula:High-pec, RNA in situ); (Hatching:Long-pec, RNA in situ); 2 more
- aox5 (aldehyde oxidase 5): (Segmentation:20-25 somites, RNA in situ) PMID:18417109; (Pharyngula:Prim-15, RNA in situ) PMID:17013879; 5 more
- atic (5-aminoimidazole-4-carboxamide ribonucleotide formyltransferase/IMP cyclohydrolase): (Hatching:Long-pec, RNA in situ); (Pharyngula:High-pec, RNA in situ)
- atp6ap1b (ATPase H+ transporting accessory protein 1b): (Pharyngula:Prim-5, RNA in situ) PMID:18836173
- atp6v0ca (ATPase H+ transporting V0 subunit ca): (Pharyngula:Prim-25, RNA in situ); (Hatching:Long-pec, RNA in situ); 2 more
- atp6v0d1 (ATPase H+ transporting V0 subunit d1): (Pharyngula:Prim-5, RNA in situ) PMID:18836173
- bace2 (beta-secretase 2): (Hatching:Long-pec, RNA in situ); (Pharyngula:High-pec, RNA in situ); 5 more
- crestin (crestin): (Larval:Days 14-20, RNA in situ) PMID:18508863
- csf1ra (colony stimulating factor 1 receptor, a): (Segmentation:26+ somites, RNA in situ) PMID:17013879; (Segmentation:26+ somites, RNA in situ) PMID:21079149; 12 more
- dct (dopachrome tautomerase): (Pharyngula:Prim-15, RNA in situ) PMID:17013879; (Larval:Protruding-mouth, RNA in situ) PMID:29804876; 2 more
- dera (deoxyribose-phosphate aldolase (putative)): (Pharyngula:Prim-25, RNA in situ); (Pharyngula:High-pec, RNA in situ); 2 more
- dlg1a (discs large MAGUK scaffold protein 1a): (Hatching:Long-pec, RNA in situ); (Pharyngula:High-pec, RNA in situ)
- dtnbp1a (dystrobrevin binding protein 1a): (Pharyngula:Prim-25, RNA in situ); (Pharyngula:Prim-15, RNA in situ)
- ednrba (endothelin receptor type Ba): (Pharyngula:Prim-5, RNA in situ) PMID:18665240; (Pharyngula:Prim-15, RNA in situ) PMID:19439494
- emc8 (ER membrane protein complex subunit 8): (Pharyngula:Prim-25, RNA in situ); (Pharyngula:High-pec, RNA in situ); 6 more
- fhl2a (four and a half LIM domains 2a): (Hatching:Long-pec, RNA in situ); (Pharyngula:High-pec, RNA in situ)
- fhl2b (four and a half LIM domains 2b): (Hatching:Long-pec, RNA in situ); (Pharyngula:High-pec, RNA in situ)
- flncb (filamin C, gamma b (actin binding protein 280)): (Pharyngula:Prim-5, RNA in situ); (Hatching:Long-pec, RNA in situ); 5 more
- gapdhs (glyceraldehyde-3-phosphate dehydrogenase, spermatogenic): (Hatching:Long-pec, RNA in situ); (Pharyngula:High-pec, RNA in situ)
- gart (phosphoribosylglycinamide formyltransferase): (Pharyngula:Prim-25, RNA in situ); (Pharyngula:Prim-15, RNA in situ); 2 more
- gch2 (GTP cyclohydrolase 2): (Hatching:Long-pec, RNA in situ); (Pharyngula:Prim-25, RNA in situ) PMID:17267445; 6 more
- gmps (guanosine monophosphate synthase): (Pharyngula:High-pec, RNA in situ); (Hatching:Long-pec, RNA in situ); 2 more
- gpr143 (G protein-coupled receptor 143): (Pharyngula:High-pec, RNA in situ); (Hatching:Long-pec, RNA in situ); 2 more
- gstp1.2 (glutathione S-transferase pi 1.2): (Pharyngula:Prim-15, RNA in situ); (Pharyngula:Prim-25, RNA in situ)
- gstt1a (glutathione S-transferase theta 1a): (Pharyngula:Prim-15, RNA in situ); (Segmentation:20-25 somites, RNA in situ); 5 more
- idh1 (isocitrate dehydrogenase (NADP(+)) 1): (Pharyngula:Prim-15, RNA in situ); (Pharyngula:Prim-25, RNA in situ)
- impdh1b (inosine monophosphate dehydrogenase 1b): (Hatching:Long-pec, RNA in situ); (Pharyngula:High-pec, RNA in situ); 2 more
- itga9 (integrin subunit alpha 9): (Pharyngula:High-pec, RNA in situ); (Hatching:Long-pec, RNA in situ)
- ivns1abpa (influenza virus NS1A binding protein a): (Pharyngula:Prim-25, RNA in situ); (Pharyngula:High-pec, RNA in situ); 2 more
- kita (KIT proto-oncogene, receptor tyrosine kinase a): (Segmentation:26+ somites, RNA in situ); (Pharyngula:Prim-15, RNA in situ); 6 more
- ldhba (lactate dehydrogenase Ba): (Pharyngula:Prim-25, RNA in situ); (Pharyngula:High-pec, RNA in situ); 2 more
- ltk (leukocyte receptor tyrosine kinase): (Pharyngula:Prim-15, RNA in situ) PMID:18369445; (Pharyngula:Prim-25, RNA in situ) PMID:18369445
- mitfa (melanocyte inducing transcription factor a): (Pharyngula:Prim-25, RNA in situ); (Segmentation:26+ somites, RNA in situ) PMID:17013879; 6 more
- myo5b (myosin VB): (Pharyngula:High-pec, RNA in situ); (Hatching:Long-pec, RNA in situ)
- nme4 (NME/NM23 nucleoside diphosphate kinase 4): (Pharyngula:High-pec, RNA in situ); (Hatching:Long-pec, RNA in situ); 2 more
- pah (phenylalanine hydroxylase): (Pharyngula:Prim-5, RNA in situ); (Pharyngula:Prim-25, RNA in situ); 5 more
- pax7a (paired box 7a): (Pharyngula:Prim-5, RNA in situ) PMID:18417109
- pax7b (paired box 7b): (Pharyngula:Prim-5, RNA in situ) PMID:18417109
- pmela (premelanosome protein a): (Hatching:Long-pec, RNA in situ); (Larval:Protruding-mouth, RNA in situ) PMID:29804876; 6 more
- pnp4a (purine nucleoside phosphorylase 4a): (Segmentation:20-25 somites, RNA in situ); (Segmentation:26+ somites, RNA in situ); 5 more
- prps1a (phosphoribosyl pyrophosphate synthetase 1A): (Hatching:Long-pec, RNA in situ); (Pharyngula:High-pec, RNA in situ)
- psat1 (phosphoserine aminotransferase 1): (Pharyngula:High-pec, RNA in situ); (Pharyngula:Prim-15, RNA in situ); 2 more
- pttg1ipb (PTTG1 interacting protein b): (Pharyngula:Prim-25, RNA in situ); (Pharyngula:Prim-15, RNA in situ)
- rab32a (RAB32a, member RAS oncogene family): (Segmentation:26+ somites, RNA in situ); (Pharyngula:High-pec, RNA in situ); 5 more
- rhcgl1 (Rh family, C glycoprotein, like 1): (Larval:Days 7-13, RNA in situ) PMID:19279128
- sb:eu188: (Pharyngula:Prim-15, RNA in situ); (Pharyngula:Prim-25, RNA in situ)
- si:dkey-251i10.2 (si:dkey-251i10.2): (Hatching:Long-pec, RNA in situ); (Pharyngula:High-pec, RNA in situ)
- slc22a7a (solute carrier family 22 member 7a): (Pharyngula:High-pec, RNA in situ); (Pharyngula:Prim-25, RNA in situ); 5 more
- slc23a4 (solute carrier family 23 member 4): (Pharyngula:High-pec, RNA in situ); (Pharyngula:Prim-15, RNA in situ); 2 more
- slc39a10 (solute carrier family 39 member 10): (Pharyngula:Prim-15, RNA in situ); (Pharyngula:Prim-25, RNA in situ); 3 more
- slc45a2 (solute carrier family 45 member 2): (Pharyngula:High-pec, RNA in situ); (Pharyngula:Prim-15, RNA in situ); 2 more
- sort1a (sortilin 1a): (Pharyngula:High-pec, RNA in situ); (Hatching:Long-pec, RNA in situ)
- sox10 (SRY-box transcription factor 10): (Larval:Days 14-20, RNA in situ) PMID:18508863
- sqstm1 (sequestosome 1): (Pharyngula:High-pec, RNA in situ); (Hatching:Long-pec, RNA in situ)
- syngr1a (synaptogyrin 1a): (Pharyngula:High-pec, RNA in situ); (Hatching:Long-pec, RNA in situ); 5 more
- tagln3b (transgelin 3b): (Pharyngula:High-pec, RNA in situ); (Hatching:Long-pec, RNA in situ)
- tmem268 (transmembrane protein 268): (Pharyngula:High-pec, RNA in situ); (Hatching:Long-pec, RNA in situ)
- tspan36 (tetraspanin 36): (Pharyngula:Prim-15, RNA in situ); (Segmentation:20-25 somites, RNA in situ); 5 more
- tyrp1b (tyrosinase-related protein 1b): (Pharyngula:Prim-25, RNA in situ); (Segmentation:20-25 somites, RNA in situ); 5 more
- wu:cegs2586: (Pharyngula:Prim-5, RNA in situ)
- zgc:110239 (zgc:110239): (Pharyngula:High-pec, RNA in situ); (Hatching:Long-pec, RNA in situ)
- zgc:77375 (zgc:77375): (Pharyngula:Prim-15, RNA in situ); (Hatching:Long-pec, RNA in situ); 2 more
- zgc:91968 (zgc:91968): (Segmentation:26+ somites, RNA in situ); (Pharyngula:Prim-5, RNA in situ); 5 more

Further genes annotated to more specific terms (46):
gch1 mitfb kcnj13 notch1a nrp2b wu:fc46h12 gja5b scarb1 tfec bco1 s100t slc24a5 psen2 icn plin6 qdpra csf1b alx4a spra crip2 tyrp1a tspan3a csf1a notch2 mlpha
erbb2 igsf11 erbb3b mycbp2 gbx2 vps39 defbl1 dlc nf2b tfap2e dll4 bco2b galcb adamts9 tyr slc2a11b gjb8 dld pcdh10a bscl2l gja4
